Gene list: Absent Germ Cells MP:0004806
Species: Mus musculus
Database: Enrichr library MGI Mammalian Phenotype Level 4 2024
Set type: genes associated with a phenotype
Resource: http://www.informatics.jax.org/

Genes (9):
Brca2, Fancl, Kitl, Mad2l2, Nanos3, Nr0b1, Pcna, Prdm14, Trim37
